skin disease
Saccharomyces cerevisiae S288C, Alliance of Genome Resources disease annotations

An integumentary system disease that is located in skin.

Identifier: DOID:37
Synonyms: dermatoses; dermatosis; genodermatosis; skin and subcutaneous tissue disease; skin diseases; skin disorder
Parent terms: is a sensory system disease; is a integumentary system disease; is a Skin and Connective Tissue Diseases
Child terms with annotated genes: Birt-Hogg-Dube syndrome (1); autoimmune disease of skin and connective tissue (24); Frank-Ter Haar syndrome (1); pigmentation disease (45); dermatomyositis (2); sweat gland disease (2); keratosis (35); dermatitis (22); lipomatosis (5); photosensitivity disease (13); breast disease (157); nail disease (6); hair disease (46); eyelid disease (10); chronic ulcer of skin (4); rosacea (1); Infectious Skin Diseases (15); Acneiform Eruptions (3); Skin Abnormalities (97); Metabolic Skin Diseases (14); Eczematous Skin Diseases (6); Skin Neoplasms (18); Erythema (2); Genetic Skin Diseases (150); Papulosquamous Skin Diseases (9); sebaceous gland disease (6); vascular skin disease (21)
Further genes annotated only to more specific terms: 350
Evidence codes: IEA electronic annotation

Associated genes (6):
- ACT1 (actin): implicated via orthology, IEA based on ACTB (Hsa)
- CYC3 (holocytochrome c synthase CYC3): implicated via orthology, IEA based on HCCS (Hsa)
- PRM15 (phosphoribomutase PRM15): implicated via orthology, IEA based on PGM2L1 (Hsa)
- RAD3 (TFIIH/NER complex ATP-dependent 5'-3' DNA helicase subunit RAD3): implicated via orthology, IEA based on ERCC2 (Hsa)
- SOD2 (superoxide dismutase SOD2): implicated via orthology, IEA based on SOD2 (Hsa)
- UMP1 (Ump1p): implicated via orthology, IEA based on POMP (Hsa)
